Gene list: empty sella syndrome
Species: Homo sapiens
Database: Harmonizome dataset DISEASES Text-mining Gene-Disease Association Evidence Scores
Set type: disease
Association: gene-disease associations from automated text-mining of biomedical literature
Measurement: association by text-mining

Genes (17):
PRL, TRH, POMC, GNRH1, ACOT13, MAP9, CD3D, AVP, ADO, INS, HSPG2, PGK1, CRH, GH1, IGF1, TF, PPY
